microRNA set: Fam63a
Species: Mus musculus
Database: miEAA, NPInter mature

microRNAs (2):
mmu-miR-216a-5p, mmu-miR-338-3p
